# BHLHE40 (basic helix-loop-helix family member e40)

Organism: Homo sapiens
Source: TransmiR v3, literature

Repressed microRNAs (2):
- hsa-mir-196a-1: HTR-8/SVneo;TEV-1, ChIP; PMID 32579212
- hsa-mir-205: PMID 26183399
